Gene set: rgs9
Species: Homo sapiens
Database: Harmonizome dataset GeneRIF Biological Term Annotations
Description: regulator of G-protein signaling 9. This gene encodes a member of the RGS family of GTPase activating proteins that function in various signaling pathways by accelerating the deactivation of G proteins. This protein is anchored to photoreceptor membranes in retinal cells and deactivates G proteins in the rod and cone phototransduction cascades. Mutations in this gene result in bradyopsia. Multiple transcript variants encoding different isoforms have been found for this gene.[provided by RefSeq, Sep 2009] (NCBI Entrez Gene Database, 8787)
Set type: biological term
Association: gene-biological term associations from literature-supported statements describing functions of genes
Measurement: association by literature curation

Genes (3):
GNB5, RGS9, RGS9BP
